Organism: Drosophila melanogaster
Source: FlyBase phenotype annotations (phenotypic class, or the anatomical structure affected)

Genes whose perturbation gives this phenotype (2):
- hh (hedgehog): hh<19> PMID:8951072
- SoxN (SoxNeuro): SoxN<GA1192> PMID:12183372

Phenotype: neuroblast NB6-2
Neuroblast that delaminates in S2 in the intermediate column and, in thoracic and abdominal hemisegments, generates 8-16 primary interneurons that project in two bundles across the posterior commissure (Schmid et al., 1999). In the embryo, one of these cells can be found in each hemisegment from S1-A8 (Birkholz et al., 2013; Urbach et al., 2016), and it migrates dorsally during embryonic development (Lacin and Truman, 2016). In the larva, it resumes proliferation in segments S3 to A2 (Lacin and Truman, 2016). The neurons that develop from this neuroblast after larval hatching form postembryonic lineage 19 (Lacin and Truman, 2016).
Identifier: FBbt:00001391
Synonyms: lineage 19 neuroblast; lineage NB6-2 neuroblast; NB 19; neuroblast 19; neuroblast g; neuroblast NB6-2
Parent terms: is a stage 2 neuroblast; is a segmentally-repeated neuroblast
